Organism: Homo sapiens
Source: Enrichr library Rummagene transcription factors
Set type: gene sets mined from supplementary tables of open-access papers
Resource: https://rummagene.com/

Genes (163):
ACTA1 AGBL4 AGXT AKT3 ALPG ALPI ALPP ARF1 ARRB1 ARSI ASCL5 ATAD2 ATF3 ATP2B4 AZIN1 B3GNT6 B3GNT7 BDKRB2 BLOC1S4 BMP7 C1QTNF6 CACNA1D CAPN2 CAPN8 CAPN9
CCDC185 CCDC57 CDH4 CDX1 CHRNA4 COG2 COL18A1 COL20A1 COL23A1 CPA1 CPLX2 CRTC1 CTCFL CUX1 CYP11A1 DDX18 DENND2B DIO3 DIS3L2 DLX4 DPP6 ECHDC3 EIPR1 ENPP2 ENTPD6
EPHB2 EPHB3 FBXO32 FHAD1 FOXP4 GAL GALNT10 GATA5 GMPPA GNG12 GPR132 GRHL2 HAAO HEXIM1 HLA-DRB1 HLA-DRB3 HLA-DRB4 HLA-DRB5 HMX1 HS6ST1 HSF2BP IBA57 ICE1 IER5 IGSF9
IL6R INSIG1 INTS1 IRF2BP2 IRF8 IRX4 ITPKB IYD KCNN4 KCNQ2 KIF26A KLHL25 KLHL38 KRT80 LAMA5 LGALS3 LRRC55 MDGA1 MEF2A MICALL2 MSL1 MTSS2 NAV1 NES NFAM1
NMNAT2 NOXA1 NREP NUAK2 ODF1 OPTC PAQR4 PEMT PHLDA3 PIM3 PITRM1 PLB1 PLEKHA6 PLXNA4 PMEPA1 PODXL PPP2R5A PROZ PRSS56 PTPRU PWWP2B RBFOX3 RIPOR3 RNF223 RUNX1
SACK1C SCGB3A1 SDCCAG8 SEMA6C SERINC5 SERPINF1 SF3B4 SH3TC1 SIK1 SKAP1 SLC17A9 SLC2A6 SLC30A10 SLC6A19 SMAD6 SMOC1 SNAPIN SOX18 ST3GAL3 TLE3 TLR5 TMEM132E TMEM239 TNS3 TPCN2
TRIB1 UBE2V2 UNC5A UQCC4 VAC14 WNT4 WNT9A ZBP1 ZFP36L1 ZMIZ1 ZNF496 ZNF532 ZNF704

Gene list: PMC9160255-41467 2022 30710 MOESM6 ESM.xlsx-AR ASO Super enhancers-ENSEMBL AR
Study: PMC9160255
